# decreased protein localization to medial cortex, with protein distributed in cell cortex, during vegetative growth

Organism: Schizosaccharomyces pombe
Source: PomBase single-locus phenotype annotations

A cell phenotype observed in the vegetative growth phase of the life cycle in which the localization of a protein to the medial cortex of a cell is decreased, and the protein is instead detected distributed throughout the cell cortex. There may be little or no protein detected at the medial cortex.

Genes whose perturbation gives this phenotype (4):
- mid1 (anillin-related medial ring protein Mid1): mid1-(581-920) (partial_amino_acid_deletion, Knockdown, microscopy) PMID:22427686
- pom1 (DYRK family cell polarity protein kinase Pom1): pom1+ (wild_type, Overexpression, Western blot assay) PMID:18328707; pom1delta (deletion, microscopy) PMID:24982431
- scd1 (RhoGEF Scd1): scd1delta (deletion, microscopy) PMID:29930085
- plo1 (Polo kinase Plo1): plo1-1 (amino_acid_mutation, Not assayed or wild type, microscopy) PMID:10930468

Further genes annotated to more specific terms (2):
tea1 tea4

Identifier: FYPO:0006638
Synonyms: decreased protein localisation to medial cortex, with protein distributed in cell cortex, during vegetative growth; decreased protein localization to medial cortex during vegetative growth, with protein distributed in cell cortex; decreased protein localization to medial ring, with protein distributed in cell cortex, during vegetative growth; reduced protein localization to medial cortex, with protein distributed in cell cortex, during vegetative growth
Parent terms: is a decreased protein localization to medial cortex during vegetative growth; is a abnormal protein localization to medial cortex, with protein distributed in cell cortex, during vegetative growth
Child terms with annotated genes: decreased protein localization to medial cortex, with protein distributed in cell cortex near non-growing end, during vegetative growth (3)
